Relations of Homo sapiens ELMOD1 in curated interaction databases, through Pathway Commons

ELMOD1 interacts with DSG4 (BioGRID) [PMID 26186194, 33961781]; LDHC (IntAct/BioGRID) [PMID 28514442, 33961781]; LGALS3 (BioGRID) [PMID 26186194]; LRRC15 (IntAct/BioGRID) [PMID 26186194, 28514442, 33961781]; PBLD (BioGRID) [PMID 33961781]; PKP3 (IntAct/BioGRID) [PMID 26186194, 28514442]; PRKD2 (BioGRID) [PMID 30652415]; RHOA (BioGRID) [PMID 33961781]; S100A10 (IntAct/BioGRID) [PMID 30021884]; SELENBP1 (BioGRID) [PMID 26186194]; THG1L (IntAct/BioGRID/HPRD) [PMID 16189514]; TMED7 (BioGRID) [PMID 33961781].